microRNA set: positive regulation of B cell tolerance induction (GO:0002663)
Species: Mus musculus
Database: miEAA, GO Annotations indirect mature

microRNAs (6):
mmu-miR-196a-5p, mmu-miR-425-5p, mmu-miR-9-5p, mmu-miR-324-3p, mmu-miR-340-5p, mmu-miR-196b-5p
